Gene list: GOBP_POSITIVE_REGULATION_OF_PSEUDOPODIUM_ASSEMBLY
Species: Mus musculus
Database: MSigDB 2026.2.Mm, GO biological process
Description: positive regulation of pseudopodium assembly
Exact source: GO:0031274

Members (12):
Apc, Ccl21a, Ccl21b, Cdc42, Cdc42ep1, Cdc42ep2, Cdc42ep3, Cdc42ep4, Cdc42ep5, F2rl1, Gm14137, Kit
